# muscle of sinovaginal bulb

Organism: Mus musculus
Source: Alliance of Genome Resources curated wild-type expression
Aspect: anatomical structure

The muscle of sinovaginal bulb (syn: muscular layer of lower vagina) (TS:24-TS:27) is marked by Crabp1 E17 (Abler et al, 2011) and alpha smooth muscle actin and gamma smooth muscle actin.

Genes expressed here (38):
- Acta2 (actin alpha 2, smooth muscle, aorta): (TS25, immunohistochemistry) PMID:21936019; (TS25, RNA in situ) PMID:21905163; 1 more
- Actg2 (actin, gamma 2, smooth muscle, enteric): (TS25, RNA in situ) PMID:21905163
- Aicda (activation-induced cytidine deaminase): (TS25, RNA in situ) PMID:23920106
- Amhr2 (anti-Mullerian hormone type 2 receptor): (TS25, RNA in situ); (TS25, RNA in situ) PMID:21905163
- Apobec2 (apolipoprotein B mRNA editing enzyme, catalytic polypeptide 2): (TS25, RNA in situ) PMID:23920106
- Apobec3 (apolipoprotein B mRNA editing enzyme, catalytic polypeptide 3): (TS25, RNA in situ) PMID:23920106
- Bmi1 (Bmi1 proto-oncogene, polycomb ring finger): (TS25, RNA in situ) PMID:21905163; (TS25, RNA in situ)
- Cd24a (CD24a antigen): (TS25, RNA in situ) PMID:21905163; (TS25, RNA in situ)
- Crabp1 (cellular retinoic acid binding protein I): (TS25, RNA in situ) PMID:21905163; (TS25, RNA in situ)
- Dnmt1 (DNA methyltransferase 1): (TS27, RNA in situ); (TS24, RNA in situ); 3 more
- Dnmt3a (DNA methyltransferase 3A): (TS25, RNA in situ); (TS25, RNA in situ) PMID:21905163; 4 more
- Dnmt3b (DNA methyltransferase 3B): (TS26, RNA in situ); (TS27, RNA in situ); 2 more
- Ebf3 (early B cell factor 3): (TS25, RNA in situ); (TS25, RNA in situ) PMID:21905163
- Ilf3 (interleukin enhancer binding factor 3): (TS25, RNA in situ) PMID:21905163; (TS25, RNA in situ)
- Itga4 (integrin alpha 4): (TS25, RNA in situ)
- Kdm1a (lysine (K)-specific demethylase 1A): (TS25, RNA in situ); (TS25, RNA in situ) PMID:21905163; 2 more
- Kit (Kit proto-oncogene receptor tyrosine kinase): (TS25, RNA in situ); (TS25, RNA in situ) PMID:21905163
- Krt20 (keratin 20): (TS25, RNA in situ) PMID:21905163; (TS25, RNA in situ)
- Lrp5 (low density lipoprotein receptor-related protein 5): (TS25, RNA in situ) PMID:21905163; (TS25, RNA in situ)
- Lrp6 (low density lipoprotein receptor-related protein 6): (TS25, RNA in situ) PMID:21905163
- Mbd4 (methyl-CpG binding domain protein 4): (TS25, RNA in situ) PMID:23920106
- Pms2 (PMS1 homolog2, mismatch repair system component): (TS25, RNA in situ) PMID:23920106
- Ptk2 (PTK2 protein tyrosine kinase 2): (TS25, RNA in situ); (TS25, RNA in situ) PMID:21905163
- Rac1 (Rac family small GTPase 1): (TS25, RNA in situ) PMID:21905163; (TS25, RNA in situ)
- Ror1 (receptor tyrosine kinase-like orphan receptor 1): (TS25, RNA in situ) PMID:21905163; (TS25, RNA in situ)
- Rspo4 (R-spondin 4): (TS25, RNA in situ)
- Snai2 (snail family zinc finger 2): (TS25, RNA in situ); (TS25, RNA in situ) PMID:21905163
- Sox10 (SRY (sex determining region Y)-box 10): (TS25, RNA in situ) PMID:21905163; (TS25, RNA in situ)
- Tdg (thymine DNA glycosylase): (TS25, RNA in situ) PMID:23920106
- Tet1 (tet methylcytosine dioxygenase 1): (TS25, RNA in situ) PMID:23920106
- Tet2 (tet methylcytosine dioxygenase 2): (TS25, RNA in situ) PMID:23920106
- Ung (uracil DNA glycosylase): (TS25, RNA in situ) PMID:23920106
- Wnt11 (WNT family member 11): (TS25, RNA in situ)
- Wnt3a (WNT family member 3A): (TS25, RNA in situ)
- Wnt5a (WNT family member 5A): (TS25, RNA in situ)
- Wnt5b (WNT family member 5B): (TS25, RNA in situ)
- Wnt9a (WNT family member 9A): (TS25, RNA in situ)
- Wt1 (WT1 transcription factor): (TS25, RNA in situ) PMID:21905163; (TS25, RNA in situ)

Identifier: EMAPA:29061
Parent terms: is a female lower urogenital tract muscle; part of sinovaginal bulb; part of muscle of vagina
